increased protein localization to chromatin at 3' end of tRNA genes
Schizosaccharomyces pombe, PomBase single-locus phenotype annotations

A cell phenotype observed in the vegetative growth phase of the life cycle in which the localization of a protein to chromatin at the 3' ends of tRNA genes is increased.

Identifier: FYPO:0007015
Synonyms: increased protein localisation to chromatin at 3' end of tRNA genes; increased protein localization to chromatin at 3' end of transfer RNA genes; increased protein localization to chromatin at 3' end of tRNA genes during vegetative growth; increased protein localization to chromatin at tRNA genes at 3' end
Parent terms: is a increased protein localization to chromatin at tRNA genes; is a increased protein localization to chromatin at 3' end of RNA polymerase III-transcribed genes

Genes whose perturbation gives this phenotype (1):
- sen1 (helicase Sen1): sen1delta (deletion, transcript expression level) PMID:31294478
